Organism: Homo sapiens
Source: GeneSigDB
Tissue: Leukemia
Study organism: Human
Platform: affy_U133A
Source paper: PMID 16735486, Table11

Genes (127):
- FKBP5 (FKBP prolyl isomerase 5)
- IFNGR1 (interferon gamma receptor 1)
- SORD (sorbitol dehydrogenase)
- PIR (pirin)
- PAEP (progestagen associated endometrial protein)
- EPHA1 (EPH receptor A1)
- LUM (lumican)
- COBL (cordon-bleu WH2 repeat protein)
- NUPR1 (nuclear protein 1, transcriptional regulator)
- TAGLN (transgelin)
- CNGA1 (cyclic nucleotide gated channel subunit alpha 1)
- ZG16B (zymogen granule protein 16B)
- FXYD2 (FXYD domain containing ion transport regulator 2)
- SERPINB3 (serpin family B member 3)
- NCAM1 (neural cell adhesion molecule 1)
- CPB2 (carboxypeptidase B2)
- GRHPR (glyoxylate and hydroxypyruvate reductase)
- CCL15 (C-C motif chemokine ligand 15)
- BIRC3 (baculoviral IAP repeat containing 3)
- SERPINA5 (serpin family A member 5)
- CCL3L1 (C-C motif chemokine ligand 3 like 1)
- GPX3 (glutathione peroxidase 3)
- MPZL2 (myelin protein zero like 2)
- SCGB2A1 (secretoglobin family 2A member 1)
- AZGP1 (alpha-2-glycoprotein 1, zinc-binding)
- ITM2A (integral membrane protein 2A)
- S100P (S100 calcium binding protein P)
- GADD45A (growth arrest and DNA damage inducible alpha)
- LMOD1 (leiomodin 1)
- CRK (CRK proto-oncogene, adaptor protein)
- ACTA2 (actin alpha 2, smooth muscle)
- ST3GAL5 (ST3 beta-galactoside alpha-2,3-sialyltransferase 5)
- MAP2K6 (mitogen-activated protein kinase kinase 6)
- CST7 (cystatin F)
- FOLR1 (folate receptor alpha)
- SCD (stearoyl-CoA desaturase)
- TSPAN8 (tetraspanin 8)
- UGT1A1 (UDP glucuronosyltransferase family 1 member A1)
- ALDH6A1 (aldehyde dehydrogenase 6 family member A1)
- C3 (complement C3)
- TFPI2 (tissue factor pathway inhibitor 2)
- CGA (glycoprotein hormones, alpha polypeptide)
- SULT1C2 (sulfotransferase family 1C member 2)
- ACY3 (aminoacylase 3)
- CA2 (carbonic anhydrase 2)
- CD52 (CD52 molecule)
- MMP10 (matrix metallopeptidase 10)
- HOPX (HOP homeobox)
- CSTB (cystatin B)
- COLEC11 (collectin subfamily member 11)
- CTNNA2 (catenin alpha 2)
- GNGT2 (G protein subunit gamma transducin 2)
- LEFTY2 (left-right determination factor 2)
- TGM2 (transglutaminase 2)
- BCKDHB (branched chain keto acid dehydrogenase E1 subunit beta)
- WARS1 (tryptophanyl-tRNA synthetase 1)
- KRT8 (keratin 8)
- LAMA4 (laminin subunit alpha 4)
- APOC2 (apolipoprotein C2)
- NFATC3 (nuclear factor of activated T cells 3)
- MRPL3 (mitochondrial ribosomal protein L3)
- CNDP2 (carnosine dipeptidase 2)
- TAGLN3 (transgelin 3)
- HBA1 (hemoglobin subunit alpha 1)
- SEPTIN4 (septin 4)
- TM4SF4 (transmembrane 4 L six family member 4)
- CDH3 (cadherin 3)
- HTR2B (5-hydroxytryptamine receptor 2B)
- CYP26A1 (cytochrome P450 family 26 subfamily A member 1)
- SNHG32 (small nucleolar RNA host gene 32)
- PRR15L (proline rich 15 like)
- PPARG (peroxisome proliferator activated receptor gamma)
- HLA-DMB (major histocompatibility complex, class II, DM beta)
- CKB (creatine kinase B)
- IGFBP6 (insulin like growth factor binding protein 6)
- MT1X (metallothionein 1X)
- GDPD3 (glycerophosphodiester phosphodiesterase domain containing 3)
- SERPING1 (serpin family G member 1)
- HLA-DOB (major histocompatibility complex, class II, DO beta)
- PSAT1 (phosphoserine aminotransferase 1)
- DDX46 (DEAD-box helicase 46)
- G0S2 (G0/G1 switch 2)
- DLG5 (discs large MAGUK scaffold protein 5)
- CAPN6 (calpain 6)
- TBXAS1 (thromboxane A synthase 1)
- FGF7 (fibroblast growth factor 7)
- PRLR (prolactin receptor)
- ANXA3 (annexin A3)
- AMD1 (adenosylmethionine decarboxylase 1)
- MLPH (melanophilin)
- PDE9A (phosphodiesterase 9A)
- CLUH (CLUH binding protein of NUMT mRNA)
- CLU (clusterin)
- PRG2 (proteoglycan 2, pro eosinophil major basic protein)
- VGLL1 (vestigial like family member 1)
- TAF1 (TATA-box binding protein associated factor 1)
- FZD4 (frizzled class receptor 4)
- ALDH3B2 (aldehyde dehydrogenase 3 family member B2)
- NDRG2 (NDRG family member 2)
- CR392039.1
- PAPSS2 (3'-phosphoadenosine 5'-phosphosulfate synthase 2)
- IGFBP3 (insulin like growth factor binding protein 3)
- TNFSF12 (TNF superfamily member 12)
- C4A (complement C4A (Chido/Rodgers blood group))
- ATP2B2 (ATPase plasma membrane Ca2+ transporting 2)
- ANK3 (ankyrin 3)
- KRT6A (keratin 6A)
- IMPA2 (inositol monophosphatase 2)
- CYB5R2 (cytochrome b5 reductase 2)
- EDNRB (endothelin receptor type B)
- FBLN5 (fibulin 5)
- LIF (LIF interleukin 6 family cytokine)
- SAT1 (spermidine/spermine N1-acetyltransferase 1)
- CD9 (CD9 molecule)
- PHF8 (PHD finger protein 8)
- DHRS3 (dehydrogenase/reductase 3)
- CXCL12 (C-X-C motif chemokine ligand 12)
- SAA1 (serum amyloid A1)
- CXCL1 (C-X-C motif chemokine ligand 1)
- MLIP (muscular LMNA interacting protein)
- GPR132 (G protein-coupled receptor 132)
- SERHL (serine hydrolase like (pseudogene))
- PSTPIP1 (proline-serine-threonine phosphatase interacting protein 1)
- CYP2C9 (cytochrome P450 family 2 subfamily C member 9)
- CNN1 (calponin 1)
- PRODH (proline dehydrogenase 1)
- PAPSS1 (3'-phosphoadenosine 5'-phosphosulfate synthase 1)

Signature: Leukemia_Horcajadas06_146genes
Table 1. Endometrial genes up-regulated (A) and down-regulated (B) in the presence of the IUD
